microRNA set: NONHSAG023020
Species: Homo sapiens
Database: miEAA, NPInter mature

microRNAs (62):
hsa-miR-103a-2-5p, hsa-miR-106a-3p, hsa-miR-106b-3p, hsa-miR-10a-3p, hsa-miR-10b-3p, hsa-miR-1197, hsa-miR-1306-3p, hsa-miR-130a-3p, hsa-miR-130b-3p, hsa-miR-138-2-3p, hsa-miR-139-3p, hsa-miR-15b-5p, hsa-miR-16-1-3p, hsa-miR-181b-3p, hsa-miR-185-3p, hsa-miR-195-3p, hsa-miR-20b-3p, hsa-miR-211-3p, hsa-miR-212-5p, hsa-miR-216a-3p, hsa-miR-219a-5p, hsa-miR-301a-3p, hsa-miR-301b-3p, hsa-miR-302a-3p, hsa-miR-302b-3p,
hsa-miR-302d-3p, hsa-miR-302e, hsa-miR-31-5p, hsa-miR-338-3p, hsa-miR-33a-3p, hsa-miR-33b-3p, hsa-miR-346, hsa-miR-3666, hsa-miR-370-3p, hsa-miR-372-3p, hsa-miR-373-3p, hsa-miR-384, hsa-miR-424-5p, hsa-miR-4262, hsa-miR-4295, hsa-miR-4306, hsa-miR-431-5p, hsa-miR-454-3p, hsa-miR-4644, hsa-miR-4735-5p, hsa-miR-490-3p, hsa-miR-497-3p, hsa-miR-501-3p, hsa-miR-502-5p, hsa-miR-503-3p,
hsa-miR-519d-3p, hsa-miR-520a-5p, hsa-miR-520b-3p, hsa-miR-520c-3p, hsa-miR-520d-5p, hsa-miR-520e-3p, hsa-miR-520f-3p, hsa-miR-526b-3p, hsa-miR-532-3p, hsa-miR-668-3p, hsa-miR-6893-3p, hsa-miR-93-3p
